Organism: Bos taurus
Source: Gene Ontology annotations
Aspect: molecular function
Evidence codes: IBA biological aspect of ancestor; IEA electronic annotation

Genes annotated directly (1):
- DERA: enables, IEA; IBA

GO term: deoxyribose-phosphate aldolase activity
Catalysis of the reaction: 2-deoxy-D-ribose 5-phosphate = D-glyceraldehyde 3-phosphate + acetaldehyde.
Identifier: GO:0004139
Parent terms: is a aldehyde-lyase activity
